TG(18:0/20:1(11Z)/20:3n6)
Homo sapiens, Harmonizome dataset HMDB Metabolites of Enzymes

Link: http://www.hmdb.ca/metabolites/HMDB44980
Set type: metabolite
Association: protein-metabolite associations by manual literature curation
Measurement: association by literature curation

Genes (34):
- PLB1 (phospholipase B1)
- LIPG (lipase G, endothelial type)
- PNLIPRP2 (pancreatic lipase related protein 2 (gene/pseudogene))
- CES1 (carboxylesterase 1)
- APOA5 (apolipoprotein A5)
- APOC3 (apolipoprotein C3)
- LIPC (lipase C, hepatic type)
- MOGAT2 (monoacylglycerol O-acyltransferase 2)
- MOGAT1 (monoacylglycerol O-acyltransferase 1)
- APOA1 (apolipoprotein A1)
- DGAT1 (diacylglycerol O-acyltransferase 1)
- LIPA (lipase A, lysosomal acid type)
- PNPLA4 (patatin like domain 4, phospholipase and triacylglycerol lipase)
- CETP (cholesteryl ester transfer protein)
- MTTP (microsomal triglyceride transfer protein)
- LPL (lipoprotein lipase)
- CPT1A (carnitine palmitoyltransferase 1A)
- APOB (apolipoprotein B)
- LIPF (lipase F, gastric type)
- SLC27A1 (solute carrier family 27 member 1)
- DGAT2 (diacylglycerol O-acyltransferase 2)
- PNLIPRP1 (pancreatic lipase related protein 1)
- MOGAT3 (monoacylglycerol O-acyltransferase 3)
- P4HB (prolyl 4-hydroxylase subunit beta)
- MGLL (monoglyceride lipase)
- APOE (apolipoprotein E)
- CEL (carboxyl ester lipase)
- PNPLA3 (patatin like domain 3, 1-acylglycerol-3-phosphate O-acyltransferase)
- CD36 (CD36 molecule (CD36 blood group))
- PNLIP (pancreatic lipase)
- CPT1B (carnitine palmitoyltransferase 1B)
- LIPE (lipase E, hormone sensitive type)
- CPT2 (carnitine palmitoyltransferase 2)
- APOA4 (apolipoprotein A4)
